Organism: Homo sapiens
Source: Human Protein Atlas

Genes (247):
ABCG1, ACP2, ACP5, ADAMDEC1, ADAP2, ADCY7, ALDH2, AMDHD2, ANXA5, AP2A2, APOE, ARRB1, ATP6AP1, ATP6AP2, ATP6V0B, ATP6V0E1, ATP6V1F, ATRN, BAX, BRI3, C1QB, C1QC, C6orf62, CALHM6, CAPG,
CCDC149, CCL18, CCL24, CCR1, CD14, CD163, CD163L1, CD200R1, CD209, CD4, CD5L, CD63, CD68, CD81, CD84, CETP, CHIT1, CLTC, CMKLR1, COLEC12, COLGALT1, COQ2, CORO1C, CREBL2, CREG1,
CRYBB1, CSF1R, CTSB, CTSC, CTSD, CTSL, CTSZ, CXCL5, CYP27A1, DAB2, DAPK1, DBR1, DCSTAMP, DENND4B, DENND4C, DISP1, DNAAF9, DNASE2, EDA, ENSG00000285245, ENSG00000289692, EPS15, ETV5, F13A1, FAM20A,
FAM50A, FBP1, FCGR1A, FCGR2C, FCGR3A, FCGRT, FCHO2, FKBP15, FLVCR2, FMN1, FOLR2, FOXRED2, FRMD4B, FTL, FUCA1, GAA, GAS2L3, GFRA2, GGTA1, GHDC, GLMP, GM2A, GNPDA1, GNPTG, GPNMB,
GPR150, GPR34, GPR82, GRINA, GRN, GUSB, HCLS1, HEXA, HEXB, HFE, HMOX1, HNMT, HRH1, HS1BP3, HSD17B14, IFFO1, ITSN1, LAMP1, LAMP2, LGALS9, LGMN, LILRB5, LIMD1, LIPA, LOXL3,
LY96, LYVE1, M6PR, MAF, MAFB, MAMDC2, MAN1A1, MARCO, MCOLN1, ME1, MERTK, MFSD1, MGME1, MR1, MRC1, MS4A4A, MS4A4E, MS4A6A, MS4A7, MSR1, MTSS1, MYO5A, MYO7A, NAV2, NCEH1,
NCSTN, NECAP2, NEURL2, NMB, NOP10, NPL, NR1H3, NUS1, OAS2, OR5AN1, ORMDL1, OTOA, P2RY14, PDGFC, PEAK1, PI4K2A, PIGX, PKD2L1, PLA2G15, PLA2G7, PLD3, PLEKHG5, PLTP, PLXND1, PNPLA6,
PRR5, PSAP, RAB42, RAPH1, RBPJ, RENBP, RGL1, RMDN3, RNASE1, RNF135, RNPEP, RRAGD, RUFY4, SARM1, SCN9A, SCPEP1, SDC3, SDSL, SIGLEC1, SIGLEC12, SIGLEC7, SLC17A5, SLC18B1, SLC31A1, SLC37A2,
SLC38A6, SLC46A1, SLC49A3, SLC5A3, SLC7A7, SLC7A8, SLC9A9, SLCO2B1, SNTB1, SNX24, SNX5, SNX6, SPG21, SPIC, SPP1, SPRED1, STAB1, STARD13, SUMO4, TBC1D16, TBC1D2, TENT2, TESK1, TFPT, TGOLN2,
TM2D2, TM4SF19, TMC6, TMEM106A, TMEM26, TMEM86A, TMIGD3, TREM2, TRIM14, TRPV2, TTYH3, UAP1L1, USF2, VAT1, VCAM1, VENTX, VSIG4, WASHC2A, WDR36, WDR91, WWP1, ZMPSTE24

Gene class: Single cell expression cluster 72: Macrophages - Phagocytosis & lysosomal degradation
